Disease: progressive myoclonus epilepsy 4
Species: Xenopus tropicalis
Database: Alliance of Genome Resources disease annotations
Description: A progressive myoclonus epilepsy characterized by progressive myoclonic epilepsy often associated with renal failure that has material basis in homozygous or compound heterozygous of mutation in the SCARB2 gene on chromosome 4q21.1.
Identifier: DOID:0111444
Synonyms: action myoclonus-renal failure syndrome; AMRF; EPM4; myoclonus nephropathy syndrome; myoclonus-nephropathy syndromes; progressive myoclonic epilepsy 4
Parent terms: is a autosomal recessive disease; is a kidney failure; is a progressive myoclonus epilepsy
Evidence codes: IEA electronic annotation

Associated genes (1):
- scarb2 (scavenger receptor class B member 2): implicated via orthology, IEA based on SCARB2 (Hsa)
